Organism: Homo sapiens
Source: Enrichr library Rummagene transcription factors
Set type: gene sets mined from supplementary tables of open-access papers
Resource: https://rummagene.com/

Genes (29):
AKT1 APOB APP BAD CASP3 CAT CCL2 CD40LG EGF ERBB2 ERBB3 FOS HMGCR HMOX1 ICAM1 IL1A IL1B IL2 IL6 LDLR MAPK1 MAPK8 NR1I2 PPARG RXRA
SERPINE1 SREBF1 VCAM1 VEGFA

Set: PMC10287518-MI2023-3236911.pdf-4-PPARA PPARA
Study: PMC10287518
